normal level of transposon-encoded protein in cell
Schizosaccharomyces pombe, PomBase single-locus phenotype annotations

A cell phenotype observed in the vegetative growth phase of the life cycle in which the amount of one or more transposon-encoded proteins measured in a cell is normal (i.e. indistinguishable from wild type).

Identifier: FYPO:0003773
Synonyms: normal level of transposon-encoded protein during vegetative growth; normal transposon-encoded protein level
Parent terms: is a normal protein level during vegetative growth

Genes whose perturbation gives this phenotype (1):
- pst1 (Clr6 I prime and Rpd3L histone deacetylase complex subunit Pst1): pst1-1 (partial_amino_acid_deletion, Not assayed or wild type, Western blot assay) PMID:10022921
